ureteric bud development
Homo sapiens, miEAA, miRPathDB GO Biological process mature

microRNAs (30):
- hsa-miR-125a-5p
- hsa-miR-132-3p
- hsa-miR-133b
- hsa-miR-135a-5p
- hsa-miR-145-5p
- hsa-miR-146a-5p
- hsa-miR-148a-3p
- hsa-miR-153-3p
- hsa-miR-185-5p
- hsa-miR-196b-5p
- hsa-miR-199a-5p
- hsa-miR-200a-3p
- hsa-miR-200c-3p
- hsa-miR-203a-3p
- hsa-miR-205-5p
- hsa-miR-206
- hsa-miR-21-5p
- hsa-miR-212-3p
- hsa-miR-27a-3p
- hsa-miR-29b-3p
- hsa-miR-324-3p
- hsa-miR-34a-3p
- hsa-miR-378a-3p
- hsa-miR-424-5p
- hsa-miR-451a
- hsa-miR-494-3p
- hsa-miR-503-5p
- hsa-miR-574-3p
- hsa-miR-744-5p
- hsa-miR-93-5p
